Organism: Caenorhabditis elegans
Source: Gene Ontology annotations
Aspect: biological process
Evidence codes: IBA biological aspect of ancestor; IMP mutant phenotype

Genes annotated directly (2):
- ard-1 (3-hydroxyacyl-CoA dehydrogenase;3-hydroxyacyl-CoA dehydrogenase type-2): involved in, IBA
- let-767 (Very-long-chain 3-oxooacyl-coA reductase let-767): involved in, IMP PMID:12905072

GO term: androgen metabolic process
The chemical reactions and pathways involving androgens, C19 steroid hormones that can stimulate the development of male sexual characteristics.
Identifier: GO:0008209
Synonyms: androgen metabolism
Parent terms: is a steroid metabolic process; is a hormone metabolic process
